# Intellectual disability-obesity-brain malformations-facial dysmorphism syndrome

Organism: Homo sapiens
Source: Orphanet rare diseases and associated genes

Intellectual disability-obesity-brain malformations-facial dysmorphism syndrome is a rare, syndromic intellectual disability primarily characterized by moderate to severe intellectual disability, true-to-relative microcephaly and brain abnormalities including a thin corpus callosum, cerebellar hypoplasia, cerebral white matter hypoplasia and multi-focal hyperintensity of cerebral white matter on MRI. Obesity and distinctive craniofacial dysmorphism (including brachycephaly, round face, straight eyebrows, synophrys, hypertelorism, epicanthus, wide and depressed nasal bridge, protruding ears with uplifted lobe, downslanting corners of the mouth) are additional features.

Associated genes (1):
- TRAPPC9 (trafficking protein particle complex subunit 9): disease-causing germline mutation(s) (loss of function), PMID:22549410

Identifier: ORPHA:352530
Parent terms: is a Syndromic obesity; is a Multiple congenital anomalies/dysmorphic syndrome-intellectual disability; is a Genetic multiple congenital anomalies/dysmorphic syndrome-intellectual disability
